Organism: Drosophila melanogaster
Source: Alliance of Genome Resources disease annotations
Evidence codes: IEA electronic annotation

Associated genes (1):
- Oseg6 (Outer segment 6): implicated via orthology, IEA based on WDR19 (Hsa)

Disease: asphyxiating thoracic dystrophy 5
An asphyxiating thoracic dystrophy that has material basis in homozygous mutation in the WDR19 gene on chromosome 4p14.
Identifier: DOID:0110089
Synonyms: ATD5; short-rib thoracic dysplasia 5 with or without polydactyly; SRTD5
Parent terms: is a asphyxiating thoracic dystrophy; is a autosomal recessive disease; is a respiratory failure
